# spinal muscular atrophy

Organism: Mus musculus
Source: miEAA, MNDR mature

microRNAs (3):
- mmu-miR-9-5p
- mmu-miR-132-3p
- mmu-miR-206-3p
